Gene set: regulation of oocyte maturation (GO:1900193)
Species: Caenorhabditis elegans
Database: WormEnrichr library GO Biological Process GeneRIF
Set type: genes linked to the term through PubMed papers that mention both

Genes (28):
pie-1, cacn-1, oma-1, cdk-1, gcn-1, sep-1, oma-2, skn-1, alg-2, abcf-3, sacy-1, egg-5, fbf-2, mex-5, med-1, gld-2, taf-4, egg-4, pash-1, vps-33.1, egrh-1, vps-33.2, drh-3, mex-3, cdc-25.2,
alg-1, mbk-2, lin-41
